Organism: Rattus norvegicus
Source: SMPDB, Enrichment Map gene sets
Note: members projected from human orthologs

Genes (25):
Ptges, Ptgs1, Ptgis, Cyp4f17, Ptgds, Gpx1, Lta4h, Ltc4s, Cyp4f18, Cyp2e1, Alox12b, Cyp2u1, Ptgs2, Ephx2, Alox12, Cyp2j4, Alox5, Cyp4f4, Tbxas1, Cbr1, Alox15, Alox15b, Prxl2b, Cyp2b2, Akr1c3

Pathway: Fenoprofen Action Pathway
Identifier: SMP0000696
